# (3S)-3-hydroxyacyl-CoA dehydrogenase (NAD+) activity

Organism: Arabidopsis thaliana
Source: Gene Ontology annotations
Aspect: molecular function
Evidence codes: IBA biological aspect of ancestor; IDA direct assay; IEA electronic annotation; IMP mutant phenotype

Catalysis of the reaction: a (3S)-3-hydroxyacyl-CoA + NAD+ = a 3-oxoacyl-CoA + NADH + H+.

Genes annotated directly (2):
- AIM1 (Enoyl-CoA hydratase/isomerase family): enables, IDA PMID:20463021; IEA; IBA
- MFP2 (multifunctional protein 2): enables, IMP PMID:16507084; IDA PMID:20463021; IEA; IBA

Identifier: GO:0003857
Parent terms: is a oxidoreductase activity, acting on the CH-OH group of donors, NAD or NADP as acceptor
Child terms with annotated genes: long-chain (3S)-3-hydroxyacyl-CoA dehydrogenase (NAD+) activity (2)
